CORNEAL DYSTROPHY, FUCHS ENDOTHELIAL, 2
Homo sapiens, DisGeNET, all sources

UMLS: C1857800
Class: Disease or Syndrome

Score below 0.1, mostly text-mined (6):
- ZEB1 (zinc finger E-box binding homeobox 1)
- SLC4A11 (solute carrier family 4 member 11)
- TCF4 (transcription factor 4)
- COL8A2 (collagen type VIII alpha 2 chain)
- OVOL2 (ovo like zinc finger 2)
- LOXHD1 (lipoxygenase homology PLAT domains 1)
